nontranscriptional
Homo sapiens, Harmonizome dataset GeneRIF Biological Term Annotations

Set type: biological term
Association: gene-biological term associations from literature-supported statements describing functions of genes
Measurement: association by literature curation

Genes (14):
JUN OLA1 STAT1 CDKN1C STAT3 E2F1 AKT1 CDK2 ESR1 BIK APC MYBL2 HIF1A MYCBP2
